GO term: protein targeting to chloroplast
Species: Arabidopsis thaliana
Database: Gene Ontology annotations
Description: The process of directing proteins towards the chloroplast, usually using signals contained within the protein. Imported proteins are synthesized as cytosolic precursors containing N-terminal uptake-targeting sequences that direct each protein to its correct subcompartment and are subsequently cleaved.
Identifier: GO:0045036
Synonyms: protein-chloroplast targeting
Parent terms: is a protein targeting; is a establishment of protein localization to chloroplast
Aspect: biological process
Evidence codes: IBA biological aspect of ancestor; IDA direct assay; IEA electronic annotation; IMP mutant phenotype; TAS traceable author statement

Genes annotated directly (21):
- TOC33 (translocon at the outer envelope membrane of chloroplasts 33): acts upstream of or within, TAS PMID:9756470 | involved in, IEA
- TOC75-IV (Outer membrane OMP85 family protein): acts upstream of or within, IDA PMID:12951325 | involved in, IEA
- CIA2 (chloroplast import apparatus 2): acts upstream of or within, IMP PMID:11549763
- TOC75-III (translocon at the outer envelope membrane of chloroplasts 75-III): acts upstream of or within, IDA PMID:12951325 | involved in, IEA
- CLPC1 (CLPC homologue 1): acts upstream of or within, IMP PMID:20484004
- TOC120 (translocon outer complex protein 120): acts upstream of or within, IDA PMID:10646606 | involved in, IEA; IBA
- AKR2 (ankyrin repeat-containing protein 2): acts upstream of or within, IDA PMID:18193034; IMP PMID:18193034 | involved in, IBA
- TIC55-II (translocon at the inner envelope membrane of chloroplasts 55-II): acts upstream of or within, IMP PMID:19995737 | involved in, IBA
- TOC132 (multimeric translocon complex in the outer envelope membrane 132): involved in, IEA; IBA
- AKR2B (ankyrin repeat-containing 2B): involved in, IBA
- AT5G55510 (Mitochondrial import inner membrane translocase subunit Tim17/Tim22/Tim23 family protein): involved in, IBA
- TOC159 (translocon at the outer envelope membrane of chloroplasts 159): acts upstream of or within, IDA PMID:10646606; IMP PMID:15842619 | involved in, IEA; IBA
- cpHsc70-2 (chloroplast heat shock protein 70-2): acts upstream of or within, IMP PMID:20484004 | involved in, IEA
- AT4G15810 (P-loop containing nucleoside triphosphate hydrolases superfamily protein): involved in, IBA
- AT4G26670 (Mitochondrial import inner membrane translocase subunit Tim17/Tim22/Tim23 family protein): involved in, IMP PMID:24248378; IBA
- AT3G49560 (Mitochondrial import inner membrane translocase subunit Tim17/Tim22/Tim23 family protein): involved in, IMP PMID:24248378; IBA; IEA
- cpHsc70-1 (chloroplast heat shock protein 70-1): acts upstream of or within, IMP PMID:20484004 | involved in, IEA
- TOC34 (translocon at the outer envelope membrane of chloroplasts 34): acts upstream of or within, TAS PMID:18487635; TAS PMID:9756470 | involved in, IEA
- AT5G24650 (Mitochondrial import inner membrane translocase subunit Tim17/Tim22/Tim23 family protein): involved in, IMP PMID:24248378; IBA; IEA
- AT4G32250 (Protein kinase superfamily protein): acts upstream of or within, IMP PMID:28283569 | involved in, IBA
- Toc90 (Avirulence induced gene (AIG1) family protein): acts upstream of or within, IMP PMID:21220583 | involved in, IBA

Shown not to apply (1):
- ROC4 (rotamase CYP 4): involved in, IDA PMID:8132503
